GO term: cell cycle comprising mitosis without cytokinesis
Species: Sus scrofa
Database: Gene Ontology annotations
Description: A mitotic cell cycle in which mitosis is completed but cytokinesis does not occur, resulting in a cell containing multiple nuclei each with a chromosomal complement of the original ploidy (usually 2N).
Identifier: GO:0033301
Parent terms: is a mitotic cell cycle
Aspect: biological process
Evidence codes: IEA electronic annotation

Genes annotated directly (1):
- E2F8 (E2F transcription factor 8): involved in, IEA
